# isoprenoid catabolic process

Organism: Pseudomonas aeruginosa PAO1
Source: Gene Ontology annotations
Aspect: biological process
Evidence codes: IMP mutant phenotype

The chemical reactions and pathways resulting in the breakdown of an isoprenoid compound, isoprene (2-methylbuta-1,3-diene) or compounds containing or derived from linked isoprene (3-methyl-2-butenylene) residues.

Genes annotated directly (6):
- liuB (methylcrotonyl-CoA carboxylase subunit beta): involved in, IMP PMID:16517656
- liuC (gamma-carboxygeranoyl-CoA hydratase): involved in, IMP PMID:16517656
- liuD (methylcrotonyl-CoA carboxylase subunit alpha): involved in, IMP PMID:16517656
- liuA (isovaleryl-CoA dehydrogenase): involved in, IMP PMID:16517656
- liuR (liu genes regulator): involved in, IMP PMID:15345388
- liuE (3-hydroxy-3-isohexenylglutaryl-CoA/hydroxy-methylglutaryl-CoA lyase): involved in, IMP PMID:16517656

Further genes annotated to more specific terms (8):
atuA, atuC, atuD, atuE, atuF, atuG, atuR, PA1535

Identifier: GO:0008300
Synonyms: isoprenoid breakdown; isoprenoid catabolism; isoprenoid degradation
Parent terms: is a isoprenoid metabolic process; is a lipid catabolic process
Child terms with annotated genes: terpene catabolic process (11)
